Organism: Mus musculus
Source: MSigDB 2026.2.Mm, GO biological process

Members (29):
- Abca3 (ATP-binding cassette, sub-family A member 3)
- Crls1 (cardiolipin synthase 1)
- Dnajc19 (DnaJ heat shock protein family (Hsp40) member C19)
- Gpam (glycerol-3-phosphate acyltransferase, mitochondrial)
- Grpel2 (GrpE-like 2, mitochondrial)
- Hadha (hydroxyacyl-CoA dehydrogenase trifunctional multienzyme complex subunit alpha)
- Lclat1 (lysocardiolipin acyltransferase 1)
- Mecp2 (methyl CpG binding protein 2)
- Oc90 (otoconin 90)
- Pgs1 (phosphatidylglycerophosphate synthase 1)
- Phb2 (prohibitin 2)
- Pla2g10 (phospholipase A2, group X)
- Pla2g15 (phospholipase A2, group XV)
- Pla2g1b (phospholipase A2, group IB, pancreas)
- Pla2g2c (phospholipase A2, group IIC)
- Pla2g2d (phospholipase A2, group IID)
- Pla2g2e (phospholipase A2, group IIE)
- Pla2g2f (phospholipase A2, group IIF)
- Pla2g3 (phospholipase A2, group III)
- Pla2g4a (phospholipase A2, group IVA (cytosolic, calcium-dependent))
- Pla2g5 (phospholipase A2, group V)
- Pla2g6 (phospholipase A2, group VI)
- Plb1 (phospholipase B1)
- Pnpla8 (patatin-like phospholipase domain containing 8)
- Ptpmt1 (protein tyrosine phosphatase, mitochondrial 1)
- Serac1 (serine active site containing 1)
- Spata18 (spermatogenesis associated 18)
- Tafazzin (tafazzin, phospholipid-lysophospholipid transacylase)
- Tamm41 (TAM41 mitochondrial translocator assembly and maintenance homolog)

Gene list: GOBP_PHOSPHATIDYLGLYCEROL_METABOLIC_PROCESS
phosphatidylglycerol metabolic process
Exact source: GO:0046471
